negative regulation of CD4-positive, alpha-beta T cell differentiation
Macaca mulatta, Gene Ontology annotations

Any process that stops, prevents, or reduces the frequency, rate, or extent of CD4-positive, alpha-beta T cell differentiation.

Identifier: GO:0043371
Synonyms: down regulation of CD4-positive, alpha beta T cell differentiation; down-regulation of CD4-positive, alpha beta T cell differentiation; downregulation of CD4-positive, alpha beta T cell differentiation; negative regulation of CD4-positive T-cell differentiation; negative regulation of CD4-positive T-lymphocyte differentiation; negative regulation of CD4-positive, alpha beta T lymphocyte differentiation
Parent terms: is a regulation of CD4-positive, alpha-beta T cell differentiation; is a negative regulation of alpha-beta T cell differentiation; is a negative regulation of CD4-positive, alpha-beta T cell activation
Regulates: negatively regulates CD4-positive, alpha-beta T cell differentiation
Child terms with annotated genes: negative regulation of T-helper cell differentiation (13)
Aspect: biological process
Evidence codes: IEA electronic annotation

Genes annotated directly (2):
- RUNX3 (RUNX family transcription factor 3): involved in, IEA
- CBFB (core-binding factor subunit beta): involved in, IEA

Further genes annotated to more specific terms (13):
ANXA1 ASCL2 CD69 FOXP3 IL2 LOXL3 RC3H1 RC3H2 SMAD7 SOCS5 STAT5A TBX21 ZC3H12A
